GO term: galactosylgalactosylglucosylceramide beta-D-acetylgalactosaminyltransferase activity
Species: Rattus norvegicus
Database: Gene Ontology annotations
Description: Catalysis of the reaction: UDP-N-acetyl-D-galactosamine + alpha-D-galactosyl-(1->4)-beta-D-galactosyl-(1->4)-beta-D-glucosylceramide = UDP + beta-N-acetyl-D-galactosaminyl-(1->3)-alpha-D-galactosyl-(1->4)-beta-D-galactosyl-(1->4)-beta-D-glucosylceramide.
Identifier: GO:0047273
Synonyms: globotriosylceramide beta-1,6-N-acetylgalactosaminyltransferase activity
Parent terms: is a acetylgalactosaminyltransferase activity
Aspect: molecular function
Evidence codes: IEA electronic annotation; ISO sequence orthology; ISS sequence or structural similarity

Genes annotated directly (1):
- B3galnt1 (beta-1,3-N-acetylgalactosaminyltransferase 1 (globoside blood group)): enables, IEA; ISS; ISO
